Organism: Homo sapiens
Source: Gene Ontology annotations
Aspect: biological process
Evidence codes: IDA direct assay; IEA electronic annotation; IMP mutant phenotype

Genes annotated directly (3):
- CTNND1 (catenin delta 1): involved in, IMP PMID:18343367
- DSG2 (desmoglein 2): involved in, IMP PMID:27338829; IEA
- PECAM1 (platelet and endothelial cell adhesion molecule 1): involved in, IDA (has input GAB1; occurs in endothelial cell of umbilical vein) PMID:26706435

Further genes annotated to more specific terms (1):
- DSG3 (desmoglein 3)

GO term: positive regulation of protein localization to cell-cell junction
Any process that activates or increases the frequency, rate or extent of protein localization to cell-cell junction.
Identifier: GO:0150107
Parent terms: is a regulation of protein localization to cell-cell junction; is a positive regulation of protein localization
Regulates: positively regulates protein localization to cell-cell junction
Child terms with annotated genes: positive regulation of protein localization to adherens junction (1)
